Gene set: lasp1
Organism: Homo sapiens
Source: Harmonizome dataset GeneRIF Biological Term Annotations
Set type: biological term
Association: gene-biological term associations from literature-supported statements describing functions of genes
Measurement: association by literature curation
LIM and SH3 protein 1. This gene encodes a member of a subfamily of LIM proteins, characterized by a LIM motif and a domain of Src homology region 3, and also a member of the nebulin family of actin-binding proteins. The encoded protein is a cAMP and cGMP dependent signaling protein and binds to the actin cytoskeleton at extensions of the cell membrane. The encoded protein has been linked to metastatic breast cancer, hematopoetic tumors such as B-cell lymphomas, and colorectal cancer. [provided by RefSeq, Oct 2012] (NCBI Entrez Gene Database, 3927)

Genes (16):
PIK3CA, PLAU, NEBL, TP53, ZYX, ARHGDIA, MIR133A1, S100A9, BIRC5, LASP1, MIR1-1, SRC, ACADS, MIR218-1, CXCR2, MIR203A
